# cyclin-dependent protein serine/threonine kinase activity

Organism: Candida tropicalis MYA-3404
Source: Gene Ontology annotations
Aspect: molecular function
Evidence codes: IEA electronic annotation

Cyclin-dependent catalysis of the reactions: ATP + protein serine = ADP + protein serine phosphate, and ATP + protein threonine = ADP + protein threonine phosphate.

Genes annotated directly (2):
- PHO85 (cyclin-dependent serine/threonine-protein kinase): enables, IEA
- CDC28 (cyclin-dependent serine/threonine-protein kinase): enables, IEA

Identifier: GO:0004693
Synonyms: CDK activity; CDK, catalytic subunit activity; cyclin-dependent protein kinase, intrinsic catalyst activity
Parent terms: is a protein serine/threonine kinase activity; is a cyclin-dependent protein kinase activity
